# neurogenesis

Organism: Mus musculus
Source: Gene Ontology annotations
Aspect: biological process
Further genes annotated only to more specific terms: 1441
Evidence codes: IBA biological aspect of ancestor; IDA direct assay; IEA electronic annotation; IEP expression pattern; IGI genetic interaction; IMP mutant phenotype; ISO sequence orthology; ISS sequence or structural similarity

Generation of cells within the nervous system.

Genes annotated directly (90):
- Abcb1a (ATP-binding cassette, sub-family B member 1A): acts upstream of or within, IMP (occurs in brain) PMID:22545122
- Abcb1b (ATP-binding cassette, sub-family B member 1B): acts upstream of or within, IMP (occurs in brain) PMID:22545122
- Abcc1 (ATP-binding cassette, sub-family C member 1): acts upstream of or within, IMP (occurs in brain) PMID:22545122
- Abcg2 (ATP binding cassette subfamily G member 2 (Junior blood group)): acts upstream of or within, IMP (occurs in brain) PMID:22545122
- Akp3 (alkaline phosphatase 3, intestine, not Mn requiring): acts upstream of or within, IMP PMID:1682057
- Ankrd11 (ankyrin repeat domain 11): acts upstream of or within, IMP PMID:25556659; IMP (occurs in neural stem cell) PMID:38616269
- Atp1a3 (ATPase, Na+/K+ transporting, alpha 3 polypeptide): acts upstream of or within, IDA PMID:19666602; IMP PMID:19666602
- Bcl7a (B cell CLL/lymphoma 7A): acts upstream of or within, IMP (occurs in neural progenitor cell) PMID:36305367
- Ccnyl1 (cyclin Y-like 1): involved in, IMP PMID:34431536
- Cdk5rap2 (CDK5 regulatory subunit associated protein 2): involved in, IMP PMID:20460369
- Cep120 (centrosomal protein 120): acts upstream of or within, IMP PMID:17875675
- Chac1 (ChaC, cation transport regulator 1): involved in, IMP PMID:22445366
- Cln5 (ceroid-lipofuscinosis, neuronal 5): involved in, ISS; IEA
- Coq7 (demethyl-Q 7): acts upstream of or within, IMP PMID:11716496
- Cxcr4 (C-X-C motif chemokine receptor 4): involved in, IBA; ISO
- Dagla (diacylglycerol lipase, alpha): acts upstream of or within, IMP PMID:20147530 | involved in, IBA
- Daglb (diacylglycerol lipase, beta): acts upstream of or within, IMP PMID:20147530 | involved in, IBA
- Dbndd2 (dysbindin domain containing 2): acts upstream of or within, IDA PMID:18096156; IMP PMID:18096156
- Dchs1 (dachsous cadherin related 1): involved in, IMP PMID:24056717
- Elp6 (elongator acetyltransferase complex subunit 6): acts upstream of or within, IMP PMID:35698786
- Eomes (eomesodermin): acts upstream of or within, IMP PMID:18794345
- Ephb1 (Eph receptor B1): involved in, IMP PMID:18057206
- Ercc6 (excision repair cross-complementing rodent repair deficiency, complementation group 6): involved in, ISS; IEA; ISO
- Etv6 (ets variant 6): acts upstream of or within, IMP PMID:9250681
- Eva1a (eva-1 homolog A, regulator of programmed cell death): acts upstream of or within, IMP PMID:26905199
- Fabp7 (fatty acid binding protein 7, brain): acts upstream of or within, IMP PMID:18001149
- Fam168b (family with sequence similarity 168, member B): acts upstream of or within, IMP PMID:20716133
- Fat4 (FAT atypical cadherin 4): involved in, IMP PMID:24056717
- Fgf13 (fibroblast growth factor 13): acts upstream of or within, IMP (occurs in neural stem cell) PMID:34010636; IMP PMID:34010636 | involved in, IBA
- Foxg1 (forkhead box G1): acts upstream of or within, IDA PMID:18184563
- Gm527 (predicted gene 527): acts upstream of or within, IMP (occurs in dentate gyrus) PMID:37248637
- Grin2a (glutamate receptor, ionotropic, NMDA2A (epsilon 1)): acts upstream of or within, IMP PMID:12941447
- Hap1 (huntingtin-associated protein 1): involved in, IMP PMID:18636121; IBA
- Hmga1 (high mobility group AT-hook 1): acts upstream of or within, IMP PMID:22797695
- Hspa12a (heat shock protein family A (Hsp70) member 12A): acts upstream of or within, IMP (occurs in hippocampus) PMID:37580315
- Htt (huntingtin): acts upstream of or within, IMP PMID:11062468 | involved in, IBA
- Ift20 (intraflagellar transport 20): acts upstream of or within, IMP PMID:21734285
- Kat5 (K(lysine) acetyltransferase 5): involved in, IDA PMID:30655546
- Kat8 (K(lysine) acetyltransferase 8): involved in, IMP PMID:31794431; IEA; ISO
- Lemd2 (LEM domain containing 2): involved in, IMP PMID:25790465
- Lhx2 (LIM homeobox protein 2): acts upstream of or within, IDA PMID:18184563
- Lncpnky (lncRNA Pou3f2 adjacent neural key regulator): acts upstream of or within negative effect, IMP PMID:25800779
- Lpar1 (lysophosphatidic acid receptor 1): involved in, IBA; IEA
- Marcks (myristoylated alanine rich protein kinase C substrate): involved in, IMP PMID:30655546
- Myd88 (myeloid differentiation primary response gene 88): acts upstream of or within, IMP PMID:18509511
- Naglu (alpha-N-acetylglucosaminidase (Sanfilippo disease IIIB)): acts upstream of or within, IMP PMID:12111813; IMP PMID:18509511; IMP PMID:19409882
- Ndufs2 (NADH:ubiquinone oxidoreductase core subunit S2): involved in, IMP PMID:31297047
- Nell2 (NEL-like 2): involved in, ISO
- Neurog1 (neurogenin 1): acts upstream of or within, IDA PMID:18184563
- Neurog2 (neurogenin 2): acts upstream of or within, IDA PMID:19050759
- Nfia (nuclear factor I/A): acts upstream of or within, IMP PMID:31128945
- Nfib (nuclear factor I/B): acts upstream of or within, IMP PMID:31128945
- Nfix (nuclear factor I/X): acts upstream of or within, IMP PMID:31128945; IMP PMID:33004674 | involved in, IMP PMID:23042739; IMP PMID:23776487; IMP PMID:27965439
- Nkx6-1 (NK6 homeobox 1): involved in, ISO; IEA
- Npc1 (NPC intracellular cholesterol transporter 1): acts upstream of or within, IMP PMID:21697390
- Nr5a2 (nuclear receptor subfamily 5, group A, member 2): involved in, IMP PMID:27447294
- Ntn5 (netrin 5): involved in, IMP PMID:26858598
- Nup133 (nucleoporin 133): acts upstream of or within, IMP (occurs in neural tube) PMID:18539113
- Omp (olfactory marker protein): acts upstream of or within, IDA PMID:18184563 | involved in, IBA
- Paupar (Pax6 upstream antisense RNA): acts upstream of or within, IMP PMID:24488179
- Pcsk9 (proprotein convertase subtilisin/kexin type 9): involved in, IEP PMID:12552133; IEA
- Phgdh (3-phosphoglycerate dehydrogenase): acts upstream of or within, IMP PMID:19114063
- Prdm12 (PR domain containing 12): acts upstream of or within, IDA PMID:19050759 | involved in, IBA
- Prdm13 (PR domain containing 13): acts upstream of or within, IDA PMID:19050759
- Prdm16 (PR domain containing 16): acts upstream of or within, IDA PMID:19050759
- Prdm6 (PR domain containing 6): acts upstream of or within, IDA PMID:19050759
- Prdm8 (PR domain containing 8): acts upstream of or within, IDA PMID:19050759
- Psen1 (presenilin 1): acts upstream of or within, IMP PMID:11738035; IMP PMID:9160754
- Ptbp1 (polypyrimidine tract binding protein 1): acts upstream of or within, IMP PMID:25800779
- Rarb (retinoic acid receptor, beta): acts upstream of or within, IMP PMID:18443282
- Rita1 (RBPJ interacting and tubulin associated 1): involved in, ISS
- Six1 (sine oculis-related homeobox 1): involved in, IMP PMID:19027001
- Slc1a1 (solute carrier family 1 (neuronal/epithelial high affinity glutamate transporter, system Xag), member 1): involved in, IMP PMID:29720605
- Smarca4 (SWI/SNF related, matrix associated, actin dependent regulator of chromatin, subfamily a, member 4): acts upstream of or within, IDA PMID:22513373
- Smarce1 (SWI/SNF related BAF chromatin remodeling complex subunit E1): acts upstream of or within, IGI with Nrg1 (occurs in neural stem cell; has input PR:000044843) PMID:19781646
- Spock1 (sparc/osteonectin, cwcv and kazal-like domains proteoglycan 1): involved in, IEP PMID:10640720
- Tacc1 (transforming, acidic coiled-coil containing protein 1): acts upstream of or within, IMP PMID:17920017 | involved in, IBA
- Tacc2 (transforming, acidic coiled-coil containing protein 2): acts upstream of or within, IMP PMID:17920017 | involved in, IBA
- Tacc3 (transforming, acidic coiled-coil containing protein 3): acts upstream of or within, IMP PMID:17920017 | involved in, IBA
- Tbx2 (T-box 2): involved in, IMP PMID:33795231
- Tlr4 (toll-like receptor 4): acts upstream of or within, IMP PMID:18509511
- Ttyh1 (tweety family member 1): acts upstream of or within, IMP PMID:31079925
- Tuba1a (tubulin, alpha 1A): involved in, IMP PMID:21041996; IMP PMID:31386652
- Ulk4 (unc-51-like kinase 4): acts upstream of or within, IMP (occurs in cerebral cortex) PMID:27300315
- Vxn (vexin): involved in, IMP PMID:29518376; IEA
- Wdr62 (WD repeat domain 62): involved in, IBA; ISO
- Wnt1 (WNT family member 1): involved in, IDA (occurs in midbrain) PMID:14557550
- Wnt3a (WNT family member 3A): involved in, IDA (occurs in midbrain) PMID:14557550
- Wnt5a (WNT family member 5A): involved in, IDA (occurs in midbrain) PMID:14557550
- Xrcc2 (X-ray repair complementing 2): acts upstream of or within, IMP PMID:17116431

Genes annotated directly: involved in, IBA (27):
- Fgf4 (fibroblast growth factor 4)
- Fgf17 (fibroblast growth factor 17)
- Fgf15 (fibroblast growth factor 15)
- Fgf21 (fibroblast growth factor 21)
- Fgf9 (fibroblast growth factor 9)
- Btbd6 (BTB domain containing 6)
- Fgf10 (fibroblast growth factor 10)
- Fgf3 (fibroblast growth factor 3)
- Fgf6 (fibroblast growth factor 6)
- Fgf12 (fibroblast growth factor 12)
- Fgf7 (fibroblast growth factor 7)
- Trak1 (trafficking protein, kinesin binding 1)
- Fgf23 (fibroblast growth factor 23)
- Btbd3 (BTB domain containing 3)
- Fgf20 (fibroblast growth factor 20)
- Fgf1 (fibroblast growth factor 1)
- Fgf18 (fibroblast growth factor 18)
- Btbd1 (BTB domain containing 1)
- Fgf11 (fibroblast growth factor 11)
- Fgf2 (fibroblast growth factor 2)
- Fgf16 (fibroblast growth factor 16)
- Btbd2 (BTB domain containing 2)
- Megf8 (multiple EGF-like-domains 8)
- Fgf8 (fibroblast growth factor 8)
- Fgf5 (fibroblast growth factor 5)
- Fgf22 (fibroblast growth factor 22)
- Fgf14 (fibroblast growth factor 14)

Genes annotated directly: involved in, IEA; ISO (5):
- Mesp1 (mesoderm posterior 1)
- Cachd1 (cache domain containing 1)
- Ascl1 (achaete-scute family bHLH transcription factor 1)
- Ftsj1 (FtsJ RNA 2'-O-methyltransferase 1)
- Rogdi (rogdi homolog)

Genes annotated directly: involved in, IEA (5):
Cfh, Lrp1, Nav1, Nav2, Nav3

Shown not to apply (1):
D130043K22Rik

Identifier: GO:0022008
Synonyms: nervous system cell generation
Parent terms: is a cell differentiation; part of nervous system development
Child terms with annotated genes: gliogenesis (296); generation of neurons (1357)
